Kinase: GRK3 (G protein-coupled receptor kinase 3)
Species: Homo sapiens
Database: KEA3, GTEx.coexp library
Content: genes co-expressed with the kinase across GTEx samples

Co-expressed genes (300):
ABCD2, ABHD15, ACACB, ACER3, ACLY, ACVR1C, ADH1B, ADIPOQ, ADIPOQ-AS1, ADPGK-AS1, ADRA2A, AGFG1, AGPAT2, AIFM2, APOL6, AQP7, ARHGAP20, ARL6IP1, ASPNAT, ATP6V1A, ATP6V1B2, ATP6V1C1, BAG4, BASP1, BCAP31,
BCAS4, BTK, BTNL9, C11orf87, C19orf12, C1orf115, C1QL3, CALHM1, CAMK2A, CARMIL2, CCDC85A, CCK, CCR6, CD180, CD300LG, CD36, CD38, CD52, CD79A, CD84, CDC42SE2, CDK5R1, CELF2, CEPT1, CETP,
CHN1, CIDEA, CIDEC, CNR2, CPM, CREG2, CSMD1, CYRIA, DCLK1, DEFB132, DGAT2, DLGAP1, DMXL2, DOCK11, DOCK2, DRAM2, DTX1, DUSP4, ECHDC1, ELAVL4, ELMO1, ELMOD3, ELOVL5, ENC1, EPHA5,
EPS15, ERC2, ETS1, FABP4, FAM81A, FAM89A, FASN, FBXO41, FCGR2B, FGD2, FGF8, FLI1, FRMD4A, FYN, FZD4, G0S2, GABBR2, GABRA3, GDPD5, GIMAP6, GNB1, GNG2, GNG3, GPAM, GPATCH11,
GPBAR1, GPD1, GPR34, GRAP, GRINA, GYG2, HLA-DMA, HLA-DMB, HLA-DOA, HLA-DPA1, HLA-DRA, HSD11B1-AS1, HVCN1, IDS, IQSEC1, IRAG2, IRF5, IRF8, ITGB1BP1, ITSN1, KCNAB2, KCNC2, KCNV1, KIF21B, KIF2A,
KLB, LAIR1, LDB2, LEP, LGALS12, LHX6, LILRB1, LILRB5, LIMK1, LINC00996, LINC01215, LINC01480, LINC01484, LINC01537, LINC01684, LINC02043, LINC02082, LINC02237, LINC02458, LINC02607, LINGO1, LIPE, LIPE-AS1, LPL, LRFN2,
LRP8-DT, LRRC8C, LVRN, LY86, LY86-AS1, LYSMD2, MAP4K1, MAP4K2, MAPK10, MAPK11, MARCHF1, MCTP1, MDFIC, MESP1, MEST, MFNG, MGAT3, MMD, MPEG1, MTARC1, MYCBP2, MYMX, MYO5A, NAPB, NELL2,
NETO1, NEUROD6, NLK, NMB, NMT2, NOVA2, NR1H3, NRN1, NRROS, NWD2, NXNL1, OLFM1, ORMDL3, PALM, PAX5, PC, PCDH19, PDE2A, PDE3B, PDE4A, PEX19, PHF24, PJA1, PKD2L1, PLAAT3,
PLAAT5, PLCG2, PLIN1, PLIN4, PLXNA4, PNOC, PNPLA2, POLN, POU2F2, PPARG, PPP1R16B, PPP1R9B, PRKAR2B, PRKCB, PRKCE, PRR5, PRRT4, PRXL2A, PTEN, PTK2B, QTMAN, R3HDM1, RAB39A, RAB6B, RAPGEF2,
RASA3, RASGRF2, RDH5, RETSAT, RGL1, RHEBL1, RMDN3, RTN3, SCD, SCIMP, SCRN2, SEC14L1, SEMA3G, SEMA6B, SEMA7A, SEPTIN3, SH3KBP1, SHANK1, SHANK3, SIDT1, SIRPA, SLC15A5, SLC17A7, SLC19A3, SLC25A1,
SLC29A4, SLC2A6, SLC4A10, SLC66A1LP, SLC7A10, SNX10, SNX8, STAP1, STAT5A, STK32C, SUB1, SULT4A1, SYN2, SYN3, SYNE3, SYNJ1, SYT1, TAFA1, TAFA2, TBC1D9, THRSP, TIMP4, TLN2, TLR10, TMC6,
TMED8, TMEM132C, TMEM132D, TMEM156, TMEM170B, TMEM268, TMSB4X, TNFAIP8, TNFRSF13C, TNFRSF8, TRAF3, TRARG1, TRHDE-AS1, TVP23A, UHMK1, USP33, UVRAG, VKORC1L1, VOPP1, WDFY4, YWHAB, YWHAG, YWHAH, ZBED3-AS1, ZC3H12D
